Regulator: RNPS1 (RNA binding protein with serine rich domain 1)
Species: Homo sapiens
Database: RegNetwork

Targets (11):
- UBQLN4 (ubiquilin 4)
- PNN (pinin, desmosome associated protein)
- YWHAG (tyrosine 3-monooxygenase/tryptophan 5-monooxygenase activation protein gamma)
- NKTR (natural killer cell triggering receptor)
- SRP54 (signal recognition particle 54)
- DVL2 (dishevelled segment polarity protein 2)
- TRA2B (transformer 2 beta homolog)
- YWHAB (tyrosine 3-monooxygenase/tryptophan 5-monooxygenase activation protein beta)
- SRSF6 (serine and arginine rich splicing factor 6)
- SART3 (spliceosome associated factor 3, U4/U6 recycling protein)
- SRSF11 (serine and arginine rich splicing factor 11)
